integrin alphaM-beta2 complex
Sus scrofa, Gene Ontology annotations

An integrin complex that comprises one alphaM subunit and one beta2 subunit.

Identifier: GO:0034688
Synonyms: alphaM-beta2 integrin complex
Parent terms: is a integrin complex
Aspect: cellular component
Evidence codes: IEA electronic annotation

Genes annotated directly (1):
- ITGB2 (integrin subunit beta 2): part of, IEA
